CC2D1A (coiled-coil and C2 domain containing 1A)
Homo sapiens, ChEA3 tissue library, lung

Content: genes co-expressed with the factor in samples of this tissue

Co-expressed genes (300):
OR7E39P RP5-1068B5.1 RP11-758N13.3 RP11-416L21.1 PFKFB1 CLDN22 KCTD9P4 RPS24P8 RPS24P6 OR7E43P RP11-244F12.1 EPHA10 SLC7A13 DAPL1 QTRT1 RP11-234N17.1 PRMT8 PIAS1 LDHBP1 RABEP2 KCTD9P2 RP3-393P12.1 RPL12P17 SLC9B1 SKP1P1
BTBD18 CFAP418 TTBK2 STKLD1 KCNH6 ZNF180 PDCD7 GARIN2 RPL12P10 SCN3B SNRPFP1 PGBD1 RP13-383K5.4 EXPH5 NCCRP1 CAPNS2 TBX6 CHEK1 CTD-2124B8.2 RAB40C ZNF521 MED15 AIRE SLC52A2 POLM
BHMT RP11-52B19.10 MTCO3P21 ALG1L9P STK11 UBE2K EPN1 FCF1P2 CYP17A1 SFMBT1 TSLIG2 GS1-309P15.4 CDKL5 ZNF548 AC063976.7 IFT22 SEPTIN9 SLC24A5 C1orf210 NDUFS6 NPHS1 RP11-486A14.1 GPAM ASB1 APTX
RP11-346D6.4 RP11-274B21.2 BNIPL TLCD5 HRAS AP000275.65 FN3K RAPGEFL1 TMEM268 RPL31P2 ZNF90P1 MED25 ETFA CNPY4 TBC1D10B EPHX4 G6PC2 MED31 SPSB4 CAMSAP3 HOATZ CCDC120 PSME3 ZDHHC5 EMC10
NLRX1 RP11-531F16.3 CCHCR1 SPATA1 FBRSL1 ZNF516 ZNF747 POLA2 SMARCA4 ZNF764 WDR5B ZBTB8B RP11-362F19.2 LNPK F2RL2 NDUFB5 UPF1 RP11-941H19.2 VARS2 BAG6 GBA2 CDC42BPG ZMIZ2 IL17RC CEP170B
C6orf141 ATP7B GRM6 PCDHB11 FLYWCH1 CTB-50L17.10 RSPH3 ATXN2L VSTM2A SNX31 PPP1R8 ACAD8 RPS25 CDK16 WNK2 PAQR6 RABL6 DNAJC5 ATP6V0C MBOAT7 KMT2B RP11-58E21.1 TNK2 PRR36 FBXL19
CACNG3 ZNF512B CTXN1 FUT1 FBRS CFAP299 ZNF444 MGC2752 MASP2 RP11-3D23.1 GSTM1 PKN1 WIZ CHERP RP1-4G17.5 WDR90 ZNF865 SF3A2 RP11-805L22.2 ATN1 MLLT1 SH3GLB2 BTBD2 MYOZ3 PCNX3
TNK1 TRIM68 EIF4G1 BICDL2 SLC2A4RG SCAF1 PRR12 MAST2 TTLL12 NHSL3 SLC38A10 PRDM15 SCRIB TCF3 LMF2 ELMO3 TMEM184B PLEKHH1 NADK2 GIPC1 STK25 AP3D1 WNT9B SPC25 RP1-283E3.4
XAB2 PLEKHH3 PRRC2A RP5-1187M17.10 ZNF768 MEN1 INTS1 CNOT3 ILF3 FBXO45 DCAF15 RAI1 PIK3R2 ATP13A1 ZNF358 PAK4 CCDC163 SSH3 EPS8L1 RAVER1 PRR22 HDAC10 KIFC2 PLCB3 MARK3
GMEB2 ARHGEF16 NACC1 RNF40 SLC13A5 ZNF641 LRRC45 PPP1R13L CTD-2369P2.12 HSPBAP1 ST14 REXO1 COG1 PANX2 GNB2 EVPLL TARS2 SH2B1 PKP3 TTLL2 STAC2 TRIP6 MEX3D TRAF7 NSUN4
CAPN1 TJAP1 ZNF613 DVL3 TELO2 TPRN OGFR CAPN15 ANO8 CIZ1 OBSL1 AXIN1 KCTD18 C22orf46P KHSRP RGL3 RP11-248J23.5 SCAMP4 NLGN2 ARVCF MAGED1 TNPO2 MGRN1 PPL ADGRL1
EHMT2 PTPRF PXDN PODNL1 MAZ ACY1 PPIL3 PIGQ NCOR2 BMAL2 MICALL1 TMEM201 PICK1 DMPK UBALD1 EXD3 LLGL1 SACK1H ZSWIM4 LSR HCFC1 PPP1R16A TSC2 GAK EXOC3
